congenital stationary night blindness 1E
Drosophila melanogaster, Alliance of Genome Resources disease annotations

A congenital stationary night blindness characterized by autosomal recessive inheritance that has material basis in homozygous or compound heterozygous mutation in the GPR179 gene on chromosome 17q12.

Identifier: DOID:0110869
Synonyms: congenital stationary night blindness 1E autosomal recessive; congenital stationary night blindness, type 1E; CSNB1E; CSNB, complete, autosomal recessive; GPR179-related condition; GPR179-RELATED DISORDERS
Parent terms: is a congenital stationary night blindness; is a autosomal recessive disease
Evidence codes: IEA electronic annotation

Associated genes (3):
- CG31760 (uncharacterized protein): implicated via orthology, IEA based on GPR179 (Hsa), Gpr179 (Mmu), gpr179 (Dre)
- CG43795 (uncharacterized protein): implicated via orthology, IEA based on GPR179 (Hsa), Gpr179 (Mmu), gpr179 (Dre)
- smog (smog): implicated via orthology, IEA based on GPR179 (Hsa), Gpr179 (Mmu), gpr179 (Dre)
